GO term: UTP catabolic process
Species: Rattus norvegicus
Database: Gene Ontology annotations
Description: The chemical reactions and pathways resulting in the breakdown of UTP, uridine (5'-)triphosphate.
Identifier: GO:0046052
Synonyms: UTP breakdown; UTP catabolism; UTP degradation; UTP hydrolysis
Parent terms: is a nucleoside triphosphate catabolic process; is a pyrimidine ribonucleoside triphosphate catabolic process; is a pyrimidine ribonucleotide catabolic process; is a UTP metabolic process
Aspect: biological process
Evidence codes: IEA electronic annotation; ISO sequence orthology

Genes annotated directly (1):
- Entpd7 (ectonucleoside triphosphate diphosphohydrolase 7): involved in, IEA; ISO
